Organism: Homo sapiens
Source: Gene Ontology annotations
Aspect: cellular component
Evidence codes: IPI physical interaction

Genes annotated directly (3):
- PARD3: part of, IPI PMID:11257119
- PARD6A: part of, IPI PMID:11257119
- PRKCI (protein kinase C iota): part of, IPI PMID:11257119

GO term: PAR polarity complex
A protein kinase complex that is required for the establishment of a cell polarity axis during the cell division cycle. Binds directly to activated CDC42 GTPase and is required for orchestrating a cellular gradient of CDC42. In S. cerevisiae components are: BEM1, CDC24 and CLA4; from worms to vertebrates it contains a PAR6 protein, PAR3 protein and an atypical PKC.
Identifier: GO:0120157
Synonyms: apical polarity complex
Parent terms: is a serine/threonine protein kinase complex
